GO term: coronary vein morphogenesis
Species: Rattus norvegicus
Database: Gene Ontology annotations
Description: The process in which the anatomical structures of veins of the heart are generated and organized.
Identifier: GO:0003169
Parent terms: is a venous blood vessel morphogenesis; is a coronary vasculature morphogenesis
Aspect: biological process
Evidence codes: IEA electronic annotation; ISO sequence orthology

Genes annotated directly (2):
- Notch1 (notch receptor 1): involved in, IEA; ISO
- Vegfa (vascular endothelial growth factor A): involved in, ISO
